Organism: Homo sapiens
Source: ChEA3 tissue library, lung
Content: genes co-expressed with the factor in samples of this tissue

Co-expressed genes (300):
PPP1R13B, CRY2, CACNA2D2, LMTK1, DUOX1, PLXNA2, CPAMD8, PDZD2, RERE, PRKCZ, RAB11FIP1, USP54, IFT140, PLXNB1, ZDHHC11B, TSPOAP1, NBEAL2, LRIG1, TLE2, TMPRSS2, ARFGEF3, SUSD2, TPPP, NEDD4L, VIPR1,
TNS1, ABCA3, WNT3A, PRDM16, UNC13B, SLC15A2, ATP2C2, SRRM2, MYO15B, MAP3K6, FHDC1, DOCK6, SACK1E, PNPLA7, TUBGCP6, CGNL1, MLLT6, GOLGA8A, PER1, AFDN, NEDD9, NPR1, WWP2, NOTCH4, MMP28,
BICDL2, NOTCH1, PLA2G4F, NEIL1, ANKS1A, MEGF6, TMEM63B, CCDC85A, ENTREP1, MYH14, TMEM125, NPHP4, JMJD7-PLA2G4B, ARAP1, CBX7, LGI3, CROCC, TNS2, NUMA1, COL4A3, ARHGEF2, RGL3, CYP2B7P, ADGRF5, ESRP2,
RHOBTB2, NEBL, MTARC2, NPNT, SLC25A29, KNDC1, GAB2, DENND3, FGD5, WWC3, ALS2CL, FAM184A, ARHGAP31, NKD1, ITPR3, ELAPOR2, RGL2, RALGPS1, KMT2D, SELENBP1, RAPGEF5, GPR17, ARHGEF26, CALCOCO1, CUL9,
ARGLU1, UBL3, RP5-1187M17.10, KLF13, PRX, SKI, DDX39B, TMEM63A, AXIN2, JUN, ACE, DOCK9, SHANK3, RPS6KA2, ARHGAP27, ZMAT1, ACSS1, IQSEC1, LMO7, RP5-877J2.1, ZXDC, SOX13, STAT3, CDC42BPG, PHF2,
DAB2IP, NRBP2, SLC22A23, HDAC7, TFCP2L1, MGAT3, ELOBP4, INSR, RP5-947P14.2, RBM6, NOD1, ECHDC2, RP11-344N17.6, LMTK2, EMP2, RP11-399E6.2, ANKRD65, WSB1, ATP1A1, TAPT1, BAIAP2, AUTS2, SLC27A3, ENSAP1, SHROOM4,
SFTA3, RP11-293F5.8, EPB41L5, ANKRD6, ARHGEF7, CREBBP, MAGI1, NR3C2, COBL, CNKSR1, RP11-65J3.6, SKA2P1, LAMP3, SLC39A8, RAB17, C1orf116, NR4A1, CLIC5, TNXB, PLXND1, CAMSAP3, SLC34A2, CDK18, FHIP1B, SLC5A9,
PKD1P1, RP5-966M1.6, DNAH1, ETS2, SLC25A27, AQP1, RP11-1212A22.4, FAM20A, RPSAP57, TRAK1, GABBR1, ARHGEF37, SFTPD, SEMA4A, SLC31A1P1, RPSAP10, NHSL1, DLC1, CIRBP, IRX3, GRAMD2A, ZDHHC11, TMT1A, UTF1, CCNL1,
PRKCE, DDX17, ATP13A4, BCAM, KLF4, RALGAPA2, SDC4, CCDC88C, EZR, IL6R, LRRN4, IGLV2-28, SLC35E2B, ARHGAP44, ARRB1, DOCK4, SORBS1, KAZN, SCNN1B, ZFP36, FAAH, CRTAC1, EPAS1, IFT172, ADCY4,
ZBTB4, RHOB, LMNTD2, RBM33, NKX2-1, RASIP1, AKAP13, ACADL, CAPN3, DTX4, SCARF1, PIP5K1B, GOLGA2P7, MUC1, GGA2, WDTC1, DAAM2, SPATA46, PIK3C2B, ID4, EFCC1, RP11-958N24.1, MCF2L, RANBP10, HLF,
CABIN1, CASKIN2, CNTN6, RP11-432B6.1, LENG8, WDR91, SNX30, ARVCF, HSPA12B, TDRD10, MAN2C1, PEBP4, MYO5C, TANC1, BCRP7, SHANK2, SPRING1, TTLL3, STEAP4, STARD9, GRAMD4, BCL6, ACACB, SUMO2P6, SUSD6,
GPD1L, SMARCA2, SPOCK2, DUOXA1, CHKB, IL17RE, RNF144B, SNX25, NPEPL1, PLA2G6, CYP4X1, PTPN21, CERS4, CIMAP1B, BRD2, GIGYF1, ERG, CTSH, PAN2, N4BP1, PTPRB, KIAA1671, TOM1L2, ARHGEF11, KLF9

Transcription factor: CASZ1 (castor zinc finger 1)
